Organism: Mus musculus (genes given as human orthologs)
Source: Harmonizome dataset MPO Gene-Phenotype Associations
Set type: phenotype
Association: gene-phenotype associations from phenotyping studies of knockout mice
Measurement: association by various assays depending on phenotype

Genes (69):
ERCC2, SLC39A14, EFEMP1, IAPP, CSF1, BGN, LEP, ADIPOQ, MCHR1, LRP6, ARHGAP1, PPIB, INPP4B, CRTAP, ENPP1, IL10, ARL6IP5, SLC26A2, CTHRC1, PTHLH, CARTPT, RPS6KA3, NLRP3, ZDHHC13, PYY,
LRP5, BMAL1, TOB2, CNOT3, LMNA, ITGB2, AKR1A1, NCOA1, ANKRD11, COL1A1, HELLS, FHL2, COL10A1, NFIX, PKD1, GGT1, VCP, GNPTAB, CLDN18, RASSF2, FBN2, CYP19A1, SERP1, GHRHR, ID1,
CD40, MGP, TNFRSF11B, ESR1, PRLR, POLG, IL6ST, CD36, MMP14, THRB, KL, SUCO, ATR, PTPN6, PITX3, ZAP70, EIF2AK3, BTD, CD40LG

Set: decreased bone mass
a reduction in the total amount of bone tissue contained in the skeleton (Mammalian Phenotype Ontology, MP_0004016)
Link: http://www.informatics.jax.org/searches/Phat.cgi?id=MP:0004016
